# PMC7368990 F6

Organism: Homo sapiens
Source: Enrichr library PFOCR Pathways 2023
Set type: genes read from a pathway figure of a published paper
Resource: https://pfocr.wikipathways.org/

Genes (22):
ACLY, CS, F2, FBP1, FBP2, FH, FLNB, G6PD, G6PDX, GAPDH, GAPDH-PS15, GLS, GPI, OGDH, PGD, PGLS, PHGDH, PIGQ, RPE, RPIA, TIGAR, TKT

Study: PMC7368990
